Gene set: guanyl ribonucleotide binding (GO:0032561)
Species: Danio rerio
Database: FishEnrichr library GO Molecular Function 2018
Set type: genes annotated to a Gene Ontology molecular function

Genes (158):
gnl3, rhoac, si:ch1073-165f9, rhoga, cnga1b, LOC799889, zgc:172090, si:ch211-114n24, rhoq, LOC100149227, tubd1, arf4a, arl5c, rhobtb1, tubb6, zgc:158417, rac3a, cnga1a, bms1, arl3b, tubg1, irgf1, arl4ca, tubb4bb, rhoub,
si:dkey-175d9, si:dkey-120c6, rac1b, tuba5, gem, tuba1c, arf3b, LOC100149190, tuba1a, rhoab, arl4d, arl14, tubb4bl, si:dkey-88j15, LOC103911065, tubb5, arl11, tuba1b, rac1a, tuba7l, zgc:172091, tuba2, cnga4, LOC108179126, tuba8l2,
arl5a, LOC100334176, cdc42l, si:dkeyp-69e1, zgc:113442, LOC100537765, rac2, rhov, zgc:113625, cnga2a, suclg1, zgc:136870, si:dkey-125e8, cnga3a, rhogb, sting1, zgc:172131, LOC101882698, rnd3b, si:ch211-280c16, si:dkey-30g5, tuba8l3, arl1, zgc:77650, arl4ab,
si:ch73-199e17, si:ch211-254c8, rac3b, irge4, rhof, cngb1a, si:dkey-1c7, rhoca, zgc:195075, rnd1b, arl8, rhobtb2b, rem1, tuba8l4, LOC108179182, LOC571124, arf2a, rhoj, rrad, rac1l, rhoua, arl4cb, rnd2, sec14l8, zgc:194443,
tube1, cngb3.1, zgc:153642, zgc:165583, si:dkey-263f15, rnd3a, tubb4ba, zgc:171452, trim23, lsg1, rnd1a, rhogc, zgc:65894, cdc42, rhoaa, si:dkey-110g7, si:ch73-308m11, si:ch211-214j24, zgc:152753, si:dkey-185m8, rhobtb2a, arf6a, tubb1, rhoh, si:dkey-6b12,
arf1, tuba4l, si:dkeyp-67a8, zgc:110286, arf3a, arf2b, cdc42l2, LOC571582, rem2, si:ch211-113e8, rhot2, LOC100148249, LOC100148237, si:dkey-73p2, irge3, arl4aa, ran, si:ch211-139n6, rhot1a, rhot1b, tubb2, LOC571092, arl6, rhocb, zgc:152658,
gch2, si:ch211-133l11, gch1, tsr1, rhogd, si:dkey-23k10, irgf3, arf4b
